Organism: Candida parapsilosis CDC317
Source: Gene Ontology annotations
Aspect: molecular function
Evidence codes: IEA electronic annotation

Genes annotated directly (1):
- OPT1 (oligopeptide transporter): enables, IEA

GO term: tetrapeptide transmembrane transporter activity
Enables the transfer of tetrapeptide from one side of a membrane to the other.
Identifier: GO:1901584
Parent terms: is a oligopeptide transmembrane transporter activity
